# ndel1

Organism: Homo sapiens
Source: Harmonizome dataset GeneRIF Biological Term Annotations
Set type: biological term
Association: gene-biological term associations from literature-supported statements describing functions of genes
Measurement: association by literature curation

nudE neurodevelopment protein 1-like 1. This gene encodes a coiled-coil protein that plays a role in multiple processes including cytoskeletal organization, cell signaling and neuron migration, outgrowth and maintenance. Alternatively spliced transcript variants encoding multiple isoforms have been observed for this gene, and a pseudogene of this gene is located on the long arm of chromosome X. [provided by RefSeq, Mar 2012] (NCBI Entrez Gene Database, 81565)

Genes (17):
AURKA, CDK1, CENPF, CIT, DISC1, DNM2, DYNC1I1, FEZ1, GSK3B, HECW1, NDE1, NDEL1, PAFAH1B1, PAFAH1B2, PAFAH1B3, PDE4B, PPP4C
